# HP_ABNORMAL_CIRCULATING_LIPOPROTEIN_CHOLESTEROL_CONCENTRATION

Organism: Homo sapiens
Source: MSigDB 2026.2.Hs, Human Phenotype Ontology

Abnormal circulating lipoprotein cholesterol concentration. Any deviation from the normal concentration of lipoprotein cholesterol in the blood circulation. []

Members (94):
- ABCA1 (ATP binding cassette subfamily A member 1)
- ABCA2 (ATP binding cassette subfamily A member 2)
- ABCG5 (ATP binding cassette subfamily G member 5)
- ABCG8 (ATP binding cassette subfamily G member 8)
- AIP (AHR interacting HSP90 co-chaperone)
- ALB (albumin)
- ALG6 (ALG6 alpha-1,3-glucosyltransferase)
- ALMS1 (ALMS1 centrosome and basal body associated protein)
- ANGPTL3 (angiopoietin like 3)
- APOA1 (apolipoprotein A1)
- APOA2 (apolipoprotein A2)
- APOA5 (apolipoprotein A5)
- APOB (apolipoprotein B)
- APOC2 (apolipoprotein C2)
- APOC3 (apolipoprotein C3)
- APOE (apolipoprotein E)
- ARL6 (ARF like GTPase 6)
- B4GALT1 (beta-1,4-galactosyltransferase 1)
- BBIP1 (BBSome interacting protein 1)
- BBS1 (Bardet-Biedl syndrome 1)
- BBS10 (Bardet-Biedl syndrome 10)
- BBS12 (Bardet-Biedl syndrome 12)
- BBS2 (Bardet-Biedl syndrome 2)
- BBS4 (Bardet-Biedl syndrome 4)
- BBS5 (Bardet-Biedl syndrome 5)
- BBS7 (Bardet-Biedl syndrome 7)
- BBS9 (Bardet-Biedl syndrome 9)
- CELA2A (chymotrypsin like elastase 2A)
- CEP19 (centrosomal protein 19)
- CEP290 (centrosomal protein 290)
- CETP (cholesteryl ester transfer protein)
- CFAP418 (cilia and flagella associated protein 418)
- CREB3L3 (cAMP responsive element binding protein 3 like 3)
- CYP7A1 (cytochrome P450 family 7 subfamily A member 1)
- DYRK1B (dual specificity tyrosine phosphorylation regulated kinase 1B)
- EMD (emerin)
- EPHX2 (epoxide hydrolase 2)
- FDFT1 (farnesyl-diphosphate farnesyltransferase 1)
- FHL1 (four and a half LIM domains 1)
- GALNT2 (polypeptide N-acetylgalactosaminyltransferase 2)
- GBA1 (glucosylceramidase beta 1)
- GHR (growth hormone receptor)
- GPIHBP1 (glycosylphosphatidylinositol anchored high density lipoprotein binding protein 1)
- GPR101 (G protein-coupled receptor 101)
- HERC2 (HECT and RLD domain containing E3 ubiquitin protein ligase 2)
- IFT172 (intraflagellar transport 172)
- IFT27 (intraflagellar transport 27)
- IFT74 (intraflagellar transport 74)
- LCAT (lecithin-cholesterol acyltransferase)
- LDLR (low density lipoprotein receptor)
- LDLRAP1 (low density lipoprotein receptor adaptor protein 1)
- LIPA (lipase A, lysosomal acid type)
- LIPC (lipase C, hepatic type)
- LMNA (lamin A/C)
- LPL (lipoprotein lipase)
- LRP6 (LDL receptor related protein 6)
- LZTFL1 (leucine zipper transcription factor like 1)
- MAGEL2 (MAGE family member L2)
- MKKS (MKKS centrosomal shuttling protein)
- MKRN3 (makorin ring finger protein 3)
- MKS1 (MKS transition zone complex subunit 1)
- MSMO1 (methylsterol monooxygenase 1)
- MTTP (microsomal triglyceride transfer protein)
- NGLY1 (N-glycanase 1)
- NPAP1 (nuclear pore associated protein 1)
- NPHP1 (nephrocystin 1)
- PCSK9 (proprotein convertase subtilisin/kexin type 9)
- PCYT1A (phosphate cytidylyltransferase 1A, choline)
- PLAAT3 (phospholipase A and acyltransferase 3)
- PPARG (peroxisome proliferator activated receptor gamma)
- PPP1R17 (protein phosphatase 1 regulatory subunit 17)
- PSMB8 (proteasome 20S subunit beta 8)
- PWAR1 (Prader Willi/Angelman region RNA 1)
- PWRN1 (Prader-Willi region non-protein coding RNA 1)
- SAR1B (secretion associated Ras related GTPase 1B)
- SCAPER (S-phase cyclin A associated protein in the ER)
- SCARB2 (scavenger receptor class B member 2)
- SCLT1 (sodium channel and clathrin linker 1)
- SDCCAG8 (SHH signaling and ciliogenesis regulator SDCCAG8)
- SLC25A13 (solute carrier family 25 member 13)
- SLC7A7 (solute carrier family 7 member 7)
- SMPD1 (sphingomyelin phosphodiesterase 1)
- SNORD115-1 (small nucleolar RNA, C/D box 115-1)
- SNORD116-1 (small nucleolar RNA, C/D box 116-1)
- SYNE1 (spectrin repeat containing nuclear envelope protein 1)
- SYNE2 (spectrin repeat containing nuclear envelope protein 2)
- TMEM43 (transmembrane protein 43)
- TRIM32 (tripartite motif containing 32)
- TTC8 (tetratricopeptide repeat domain 8)
- TTPA (alpha tocopherol transfer protein)
- UBR1 (ubiquitin protein ligase E3 component n-recognin 1)
- VMA12 (vacuolar ATPase assembly factor VMA12)
- VMA22 (vacuolar ATPase assembly factor VMA22)
- WDPCP (WD repeat containing planar cell polarity effector)

Exact source: HP:0010979
